Organism: Homo sapiens
Source: Gene Ontology annotations
Aspect: biological process
Evidence codes: IBA biological aspect of ancestor; IEA electronic annotation; ISS sequence or structural similarity

Genes annotated directly (4):
- SLC28A3 (solute carrier family 28 member 3): involved in, IEA
- SLC28A1 (solute carrier family 28 member 1): involved in, IBA
- SLC28A2 (solute carrier family 28 member 2): involved in, IEA
- AQP9 (aquaporin 9): involved in, ISS

Further genes annotated to more specific terms (3):
- SLC29A1 (solute carrier family 29 member 1 (Augustine blood group))
- SLC29A2 (solute carrier family 29 member 2)
- SLC29A3 (solute carrier family 29 member 3)

GO term: pyrimidine nucleobase transport
The directed movement of pyrimidine nucleobases, one of the two classes of nitrogen-containing ring compounds found in DNA and RNA, into, out of or within a cell, or between cells, by means of some agent such as a transporter or pore.
Identifier: GO:0015855
Synonyms: pyrimidine base transmembrane transport; pyrimidine base transport
Parent terms: is a nucleobase transport
Child terms with annotated genes: uracil transport (3); thymine transport (2); pyrimidine nucleobase transmembrane transport (3)
